DYRK1A (Homo sapiens): relations recorded in MSigDB transcription factor motif sets

DYRK1A has its expression controlled by BACH1; CEBPB; FOXO4; GATA1; HNF4A; IRF1; JUN; MAF; MAZ; PAX4; PDX1; POU2F1; SOX9; SREBF1.